Organism: Caenorhabditis elegans
Source: Alliance of Genome Resources disease annotations
Evidence codes: IEA electronic annotation

Associated genes (1):
- irk-2 (Inward rectifier potassium channel irk-1): implicated via orthology, IEA based on KCNJ2 (Hsa)

Further genes annotated to more specific terms (3):
- deg-1 (Degenerin deg-1)
- egl-19 (Voltage-dependent L-type calcium channel subunit alpha)
- mec-7 (Tubulin beta-1 chain)

Disease: familial periodic paralysis
A metal metabolism disorder that is characterized by episodes of muscle paralysis in which the affected muscles become flaccid and the deep tendon reflexes disappear. Between the episodes the affected muscles usually work normally, and that are caused by mutations in genes involved in the sodium and calcium channels in nerve cells.
Identifier: DOID:1029
Synonyms: familial periodic paralyses; normokalemic periodic paralyses; normokalemic periodic paralysis
Parent terms: is a muscular disease; is a metal metabolism disorder
Child terms with annotated genes: hypokalemic periodic paralysis (3)
